Organism: Homo sapiens
Source: Enrichr library Tabula Sapiens
Set type: marker genes of a cell type
Resource: https://tabula-sapiens-portal.ds.czbiohub.org/

Genes (100):
- RPL28 (ribosomal protein L28)
- RPL8 (ribosomal protein L8)
- RPL19 (ribosomal protein L19)
- TPI1 (triosephosphate isomerase 1)
- MYL4 (myosin light chain 4)
- RPS6 (ribosomal protein S6)
- GAPDH (glyceraldehyde-3-phosphate dehydrogenase)
- COX6B1 (cytochrome c oxidase subunit 6B1)
- RPL38 (ribosomal protein L38)
- RPS4X (ribosomal protein S4 X-linked)
- RPL41 (ribosomal protein L41)
- RPS18 (ribosomal protein S18)
- RPL39 (ribosomal protein L39)
- RPLP1 (ribosomal protein lateral stalk subunit P1)
- RPL3 (ribosomal protein L3)
- MYL9 (myosin light chain 9)
- MYH6 (myosin heavy chain 6)
- RPLP2 (ribosomal protein lateral stalk subunit P2)
- RPS9 (ribosomal protein S9)
- RPS28 (ribosomal protein S28)
- TPT1 (tumor protein, translationally-controlled 1)
- RPS27A (ribosomal protein S27a)
- RPL30 (ribosomal protein L30)
- RPS3 (ribosomal protein S3)
- TNNT2 (troponin T2, cardiac type)
- RPS27 (ribosomal protein S27)
- MYL6 (myosin light chain 6)
- MT-ND5 (mitochondrially encoded NADH dehydrogenase 5)
- MT-CO1 (mitochondrially encoded cytochrome c oxidase I)
- RPS26 (ribosomal protein S26)
- HSP90AB1 (heat shock protein 90 alpha family class B member 1)
- RPL21 (ribosomal protein L21)
- RPL37 (ribosomal protein L37)
- RPS7 (ribosomal protein S7)
- RPS15A (ribosomal protein S15a)
- MT-ND1 (mitochondrially encoded NADH dehydrogenase 1)
- ATP5MC3 (ATP synthase membrane subunit c locus 3)
- RPL35A (ribosomal protein L35a)
- MYL7 (myosin light chain 7)
- RPS14 (ribosomal protein S14)
- LDHA (lactate dehydrogenase A)
- RPL15 (ribosomal protein L15)
- HSPB1 (heat shock protein family B (small) member 1)
- SERF2 (small EDRK-rich factor 2)
- ATP5F1E (ATP synthase F1 subunit epsilon)
- RPS3A (ribosomal protein S3A)
- PRDX2 (peroxiredoxin 2)
- RPL32 (ribosomal protein L32)
- MDK (midkine)
- RPL27 (ribosomal protein L27)
- TAGLN (transgelin)
- RPS8 (ribosomal protein S8)
- COX5B (cytochrome c oxidase subunit 5B)
- EEF1A1 (eukaryotic translation elongation factor 1 alpha 1)
- RPL5 (ribosomal protein L5)
- RPL6 (ribosomal protein L6)
- TPM1 (tropomyosin 1)
- RPL29 (ribosomal protein L29)
- TNNI1 (troponin I1, slow skeletal type)
- RPS19 (ribosomal protein S19)
- ACTC1 (actin alpha cardiac muscle 1)
- MT-ATP6 (mitochondrially encoded ATP synthase 6)
- NPPB (natriuretic peptide B)
- RPS29 (ribosomal protein S29)
- COXFA4 (cytochrome c oxidase associated subunit FA4)
- RPL37A (ribosomal protein L37a)
- RPS16 (ribosomal protein S16)
- RPS21 (ribosomal protein S21)
- RPS2 (ribosomal protein S2)
- SRP14 (signal recognition particle 14)
- SLC25A3 (solute carrier family 25 member 3)
- ENO1 (enolase 1)
- RPL35 (ribosomal protein L35)
- MT-ND2 (mitochondrially encoded NADH dehydrogenase 2)
- SELENOW (selenoprotein W)
- RPL26 (ribosomal protein L26)
- MT-ND4 (mitochondrially encoded NADH dehydrogenase 4)
- GNAS (GNAS complex locus)
- HSP90AA1 (heat shock protein 90 alpha family class A member 1)
- RPS24 (ribosomal protein S24)
- ATP5ME (ATP synthase membrane subunit e)
- FAU (FAU ubiquitin like and ribosomal protein S30 fusion)
- MT-CO2 (mitochondrially encoded cytochrome c oxidase II)
- RPS23 (ribosomal protein S23)
- RPL9 (ribosomal protein L9)
- RPL18A (ribosomal protein L18a)
- RPS13 (ribosomal protein S13)
- MT-ND3 (mitochondrially encoded NADH dehydrogenase 3)
- COX7C (cytochrome c oxidase subunit 7C)
- COX7B (cytochrome c oxidase subunit 7B)
- MT-CO3 (mitochondrially encoded cytochrome c oxidase III)
- RPS15 (ribosomal protein S15)
- RPL11 (ribosomal protein L11)
- RPL12 (ribosomal protein L12)
- RPL34 (ribosomal protein L34)
- RPL36 (ribosomal protein L36)
- RPL7A (ribosomal protein L7a)
- MYL3 (myosin light chain 3)
- RPL18 (ribosomal protein L18)
- MT-CYB (mitochondrially encoded cytochrome b)

Gene list: Heart-cardiac Muscle Cell
